Organism: Rattus norvegicus
Source: Gene Ontology annotations
Aspect: biological process
Further genes annotated only to more specific terms: 405
Evidence codes: IBA biological aspect of ancestor; IEA electronic annotation; ISO sequence orthology; ISS sequence or structural similarity

Genes annotated directly (8):
- Srpk3 (SRSF protein kinase 3): involved in, IEA; ISO
- Cdk5 (cyclin-dependent kinase 5): acts upstream of or within, ISO
- Csrp1 (cysteine and glycine-rich protein 1): involved in, IBA
- Poglut1 (protein O-glucosyltransferase 1): involved in, ISS; ISO
- Csrp2 (cysteine and glycine-rich protein 2): involved in, IBA
- Selenon (selenoprotein N): acts upstream of or within, ISO
- Cabp7 (calcium binding protein 7): acts upstream of or within, ISO
- Csrp3 (cysteine and glycine rich protein 3): involved in, IBA

GO term: muscle tissue development
The progression of muscle tissue over time, from its initial formation to its mature state. Muscle tissue is a contractile tissue made up of actin and myosin fibers.
Identifier: GO:0060537
Parent terms: is a tissue development; is a animal gross anatomical part developmental process
Child terms with annotated genes: striated muscle tissue development (388); smooth muscle tissue development (32)
